Organism: Homo sapiens
Source: Enrichr library Virus-Host PPI P-HIPSTer 2020
Set type: human proteins that interact, or are predicted to interact, with a virus or viral protein
Resource: http://phipster.org/

Genes (17):
- APP (amyloid beta precursor protein)
- ATM (ATM serine/threonine kinase)
- BAG3 (BAG cochaperone 3)
- BRCA1 (BRCA1 DNA repair associated)
- EP300 (EP300 lysine acetyltransferase)
- GRB2 (growth factor receptor bound protein 2)
- SFN (stratifin)
- SRC (SRC proto-oncogene, non-receptor tyrosine kinase)
- STAT1 (signal transducer and activator of transcription 1)
- STAT3 (signal transducer and activator of transcription 3)
- TRIM28 (tripartite motif containing 28)
- YWHAB (tyrosine 3-monooxygenase/tryptophan 5-monooxygenase activation protein beta)
- YWHAE (tyrosine 3-monooxygenase/tryptophan 5-monooxygenase activation protein epsilon)
- YWHAG (tyrosine 3-monooxygenase/tryptophan 5-monooxygenase activation protein gamma)
- YWHAH (tyrosine 3-monooxygenase/tryptophan 5-monooxygenase activation protein eta)
- YWHAQ (tyrosine 3-monooxygenase/tryptophan 5-monooxygenase activation protein theta)
- YWHAZ (tyrosine 3-monooxygenase/tryptophan 5-monooxygenase activation protein zeta)

Gene set: Ectromelia virus ERPV IL-1 signaling inhibitor
